Organism: Mus musculus
Source: MSigDB 2026.2.Mm, Mammalian Phenotype Ontology

Members (9):
Mmp21, Matr3, Nat8f5, Ccdc39, Slit3, Psme4, Megf8, Foxh1, Ap2b1

Set: MP_DOUBLE_OUTLET_RIGHT_VENTRICLE_TAUSSIG_BING_TYPE
a form of DORV in which blood from the left ventricle passes through a ventricular septal defect to the pulmonary artery, and blood from the right ventricle is directed to the aorta
Exact source: MP:0011668
